# STAT3_MCF 10A_hg19_2

Organism: Homo sapiens
Source: Harmonizome dataset ENCODE Transcription Factor Binding Site Profiles
Set type: transcription factor binding site profile
Association: gene-transcription factor binding site profile associations by binding of transcription factor near transcription start site of gene in cell line
Measurement: transcription factor DNA-binding by ChIP-seq

Genes (2163):
ABHD12, C17orf67, B4GALT4, KYAT3, CATSPERG, CFAP184, CUEDC1, CAV1, BCS1L, NAXD, CIPC, C10orf105, CCSER1, BRINP3, LINC02909, ATF7IP2, CASP14, ASAP1, AMDHD1, HDHD5-AS1, CYB5D2, ARL5A, CRAT, BICDL1, CATSPERD,
CFAP206, ABLIM3, BMP5, ADNP, CEP72, CD14, MIR1915HG, CORO1C, CREG1, ACTC1, CCT6A2P, CASP3, CRYGC, EMSY, RIOX1, COG6, C1orf56, CIMAP2, BCL2L12, AKTIP, CCNE2, ADSS2, CBX4, BNIP2, ABCG1,
CCDC92, ABCG4, CAMP, CMC4, CD80, COPB1, CDKN2D, ATAD2, BCL10, ATXN3, CSRP2, CSNK2A3, ASPN, ARID4B, CHD8, ATAD2B, BLMH, ATRAID, BMS1, COX7A2, AUP1, ATP6V1G1, CDCA4, ATP6V1D, CRTAP,
C1R, MTNAP1, CS, CDKL5, CCDC167, COX6A2, FAM241A, C11ORF48, ATRX, LINC03042, ADORA2B, ATN1, CEP57L1, ACAA2, CCDC24, AANAT, ASB16-AS1, ANKRD40, ATP2C1, ATP5MG, CHURC1-FNTB, CLNS1A, ACADSB, CCDC190, AXIN2,
BICD1, ADH1A, ASTN2, CCL26, COX18, ABI3BP, CA5BP1, BAG1, CCR2, CFL1, CRCP, ARHGAP5-AS1, POLR1G, CTPS2, CNOT3, CISH, COPS4, ARFGEF3, B3GALNT2, ALDH7A1, CBX8, AP3S2, C18ORF21, AKT1S1, AIMP2,
ATP6V1C1, CCDC126, ARHGAP1, CCDC198, BIVM, CHRNB4, C2CD3, ACAD8, ASCL4, CEP135, ATG4B, CENPW, ABCA15P, BTD, CDC5L, CCT7, ARHGEF1, ATG14, ARMC12, ABCA11P, ACP1, ADAM15, COASY, CXXC1, C14orf119,
ARMC1, CA10, AHNAK, CASKIN2, C8orf82, BIRC2, ACBD5, TMEM267, CAPNS2, ABCD2, ADGRF2P, BCL9L, ADRB2, CYB561D2, BANP, C1RL-AS1, BUD13, BDKRB2, BATF3, ADRM1, ACOT13, CD40LG, CEP70, C11orf58, COA5,
CCDC171, ACOT8, C6orf52, AZIN1, ADRA1B, CHD4, AMOTL2, CDC34, TRAPPC14, COMMD10, C19orf33, CCPG1, BTG2, GON7, ARMC2, BET1, CUTC, ANKIB1, ATXN2L, ALG10B, ANKZF1, CAD, ARHGEF11, ARL8B, ALOXE3,
CDK5RAP2, CD47, AURKB, CISD3, ANK3, ADORA3, ATP5F1B, CRTC2, ACAT2, AKIRIN2, CHMP3, CTDSP1, ATP6V1F, APOH, CBX5, CSN1S1, SNHG32, ABCA12, ANAPC16, AKIRIN1, ACVRL1, AGFG2, EPCIP-AS1, CTSD, ANKS1B,
ANTXR1, CTSS, CXCL1, ILRUN, APOL2, BNIP3, AEBP1, ANXA7, C1orf21, CDKAL1, APP, CEP290, ATP1A1-AS1, ARG2, AHR, AASDHPPT, CAPZA2, INTS13, B3GNT3, AIMP1, ANXA2, ARCN1, CALCOCO1, BBX, ATP6V1G2,
AFAP1-AS1, AGPAT4, CDKL4, ALG1L1P, CCNG1, ATP7B, C2orf66, ACTRT3, ANKRD12, CCDC150, ADD1, APOBEC1, CCDC66, C3orf49, CSDE1, ANKRD18A, ABCC1, C20orf96, CLCN4, ALKBH1, WASHC3, ACY1, ARV1, ARF1, CATIP,
CDCP1, PALM2AKAP2, CXCL11, CTRB2, CCNDBP1, CYB5B, CHAF1A, CIRBP, AAK1, ANXA4, ACACA, APRT, CPSF1, ATG13, CHTF8, COMMD2, AKR1B15, CCDC88C, AKAP13, ADHFE1, CACYBP, CREB3L2, CCT5, ADAM10, CD63,
CCDC146, COL17A1, AGT, BICD2, BLOC1S6, CDC6, CRYBG2, CYB561, BCO2, SLF1, CDCA5, CDHR2, CHMP1A, CSK, CUL7, CALCRL, SPATA31G1, ANKRD37, CEBPE, AIFM2, CTDNEP1, SAMTOR, COPS7B, AGR3, VSIR,
COX5A, LINC02210, CCDC85B, CCAR1, BACE1, ALKBH4, CDC25A, CDADC1, CEP295, BORCS7, CHRNE, CCNL1, CD248, CYLC2, BST2, CDC25B, ODR4, C15orf40, BIN2, CHMP2B, CD151, ATXN3L, ANP32A, SMIM29, ALDH1L2,
CFHR3, CPPED1, ATE1, BRIP1, CNOT7, CD276, ARIH1, CCDC186, CD109, SPRING1, ALG9, AQP3, BAZ2A, COPS5, CELSR1, BCLAF1, CTR9, CCDC13, CLRN2, BRMS1L, COG1, JAML, CAPNS1, CLUHP3, CDR2,
ATP6V1H, CTDSP2, FIRRM, ABHD14B, BOD1L1, AIDA, ACAP2, AAGAB, CLIP1, ACO1, CEP128, AKAP8L, C1QTNF6, B3GNT4, CCDC90B, ADGRA3, CITED1, CDC42SE2, BARD1, CPEB2, CEPT1, ARL2-SNX15, ASTE1, BTN3A2, CTDP1,
CKLF, ABHD4, CEP112, CFAP20, BAHD1, AMT, CYCSP52, CCDC124, GPAT3, CCDC142, ARID1B, CENPA, HDIP1, C17orf58, COMMD3-BMI1, ASCC1, ARL6, APOLD1, CNNM3, CDC14B, BRAP, CDK5, CXCL2, FERRY3, CIC,
CLHC1, GOLM2, ADGRG6, CISD2, REX1BD, AP4E1, ARSJ, CDK5RAP3, CPSF4, CCND3, AP1G2, CPNE1, ATG4C, ANXA1, CST6, CFAP46, CDS1, ANKRD54, AASDH, ASAH1, BOLA1, CENPU, CCNH, CMC1, CDK6,
CDC27, COG7, S1PR3, BKGD, AKT3, C1orf159, ARHGAP35, CRBN, ADH6, ADH5, C1orf115, CENPH, APAF1, B9D2, ANGPT1, CC2D1B, BROX, TOP6BL, ACE, BRI3, C6orf120, CAMSAP2, ALDH3A1, CCDC59, ALDH3A2,
COQ7, CLEC2B, CREBL2, CFAP97D1, RIMOC1, CLDN12, ARPC1B, AAMP, CYCS, CNTLN, CYFIP1, AP4M1, CACTIN, CTSO, CARD8, CFAP36, BCL2L1, CHEK2, CASP1, CETN3, CCNB1IP1, CYBC1, PCOTH, CDC42SE1, AHSA1,
C12orf71, ARID5B, CNOT6, C8orf58, ADGRE2, AP1G1, APLF, COL7A1, AGO2, ANKRD10, CACNB2, BBOX1, CLCA2, ALG13, CD9, ANAPC2, CRIP3, CUTA, COBL, CARD17P, GPRASP3, MTRFR, AATF, CRY1, CD68,
CGGBP1, ATF6, AKAP17A, DEMA1, BCL11B, AFP, CALM2, ATXN1, FAAP20, CLSTN1, CDIPT, ARAF, CWC15, CCDC69, CENPQ, CENPS, APPBP2, CIRBP-AS1, ACTMAP, ARL4A, CHST11, CLK1, CCNC, BCL2L14, CFAP73,
AK2, C14orf93, ANKRD33, VMA22, CRYM, ARFGAP2, ARFIP2, CDON, APEX1, CD38, CALM1, ACBD6, CCDC34, C2CD4B, CASP4, GET3, CARM1, CNEP1R1, C1orf198, ANKRD2, CENPO, CHN2, STEEP1, C8orf44-SGK3, CLIC3,
CD36, CREB3L4, ABCD3, ACTN4, KNL1, NOCT, AARS2, ARL16, BCL7B, CECR3, AP5M1, ACOT12, ASPHD2, ATP6V1B2, CEP44, ALDH16A1, ATG2B, BRPF1, CCDC61, ATF7, ACKR3, BCAR3, CPNE4, AHSA2P, CCDC12,
COIL, CBLN1, CCDC149, CHMP4A, AGR2, C11orf68, ACBD3, ARHGEF18, CFAP69, BCAS3, COA3, CCDC28A, ADH1B, BUB3, ATF6B, CD53, ALG1, C9orf152, ANKFN1, CLASP2, CHSY3, PRXL2C, AP3M2, CCNT1, AVPI1,
CKS1B, BCL2L2-PABPN1, CTNNAL1, AVIL, ACTR1A, CLDN1, ABL1, AKT2, CTH, CHMP1B, ATF2, CFH, BORCS7-ASMT, ACTR2, C4orf36, ABCC9, APTX, CLMP, AP2B1, BRD9, ABHD11, AKIP1, CATSPER1, COX15, ZNF22-AS1,
BRI3BP, ADAM32, ABHD14A-ACY1, ARHGAP32, CLPX, CABCOCO1, COX7B, CDR2L, AMACR, CPED1, C4orf46, PAXX, CD247, C9orf72, TMEM268, ASB3, CTCF, COX10, ANKRD55, ARF3, CTC1, ATG9A, CNPY2, STUM, BMPR2,
CSTF2T, CD300A, IFT38, BICDL3P, COL11A1, BRWD1-AS1, CA13, COL9A3, ARL6IP1, CCDC51, ABHD8, C19orf53, ATP2B4, AP5S1, ANKRD39, AAMDC, TRIR, ATP11A, CHGB, CPNE3, B2M, ACTR3C, CXCL17, BCL2L13, APOOL,
C3orf62, DMAC2, COQ3, ARPC3, BCAS4, APLP2, CA11, CSTA, CFAP119, AGA, ALKBH5, BMP4, ASB8, DORIP1, CFLAR-AS1, COG4, ASF1A, CUL3, MTRES1, CCNK, CSF3, BHLHA9, AMTN, AGAP7P, BCL6,
CLIP4, COX6C, CARD19, CEP152, AKAP8, ATP5MJ, ADGRL1, ACSL3, COXFA4L3, CCDC50, DNAAF19, ALDH6A1, CLDN10, CNOT6L, AMD1, AGBL2, CASP6, BAIAP2L1, CLEC2A, ATXN7L2, CDK12, CNP, CNTROB, ATPAF1, TEX47,
CTSC, ARID1A, ABHD2, CIRSR, CHCHD10, ADO, AOAH, BTF3P11, CENPF, COX6B1, MRNIP, CENPT, ARHGDIB, ACOT9, CAAP1, CXXC4, CETN4P, CUL5, CORO2A, ANAPC10, CSPP1, CLIC2, ACAD9, CCT4, BGLAP,
COPZ1, GATD3, AFF1, CDKN1B, ALDH9A1, ATRNL1, CLPB, LINC02915, C1orf53, CCDC32, AAR2, CEP104, CERS6, ANKRD26, CDK10, ACSF3, BACC1, CSTPP1, BDNF-AS, CERS4, B4GALT2, ACAD10, ANAPC5, CLDN16, C5orf24,
ARHGEF12, ANKRD24, ARF4, ASB6, ART4, ATP8B2, ASB2, ANKRD1, AARS1, CDC42EP4, AMZ2, CRYZL1, C15orf61, ATP9B, CEP170, BBS1, ABT1, CCDC9, ANKRD28, C1orf50, CASQ1, ABHD14A, ANKRD31, ANKRD34A, ATP13A4,
CASP8, CCDC88A, BMAL1, CHMP4B, CYREN, C10orf90, CLCN2, ARFGAP3, ASXL1, BCL2A1, AUH, ACADM, CDYL, C19orf48P, AMN1, BABAM1, CDK2AP1, BRAT1, CCDC7, ANKRD36, CBLC, CNOT1, ABCA10, CREG2, ADAT3,
BCAR1, CBX2, CHEK2P2, COQ6, CTTN, ASAP1-IT1, CBFA2T2, CHM, CLECL1, BPGM, CD82, CEP57, ARHGEF28, MYG1, CFL2, AP5Z1, BDP1, ACTR3, ARGLU1, BAG3, CABIN1, CIART, COBLL1, CFAP58, AP2A1,
ADISSP, ARRB2, CCDC85C, ALG2, ALS2CL, AKAP7, AP1S2, VPS35L, BIRC6, ASB14, SGF29, CDC73, CSNK2A1, CALU, CDK16, CAP1, BEND3, COPS2, LINC02870, ADAM28, CBX3, NKAPD1, AP2M1, CLTC, ACTL7A,
ABHD13, CLDN2, LRTM3, IFTAP, ARMC5, ATP8A2, CTNND1, CD59, BECN1, CERS5, AJAP1, CCDC174, BCKDHA, CASC3, CAPS2, CLEC5A, BLOC1S2, CASK, ARL15, CHSY1, CD164, ATP8A1, C9orf163, C11orf40, CLPP,
CCNB1, CALD1, ATG2A, BZW1, CLTB, AQP10, CD163, ARHGAP19, CCBE1, CPOX, ARL4D, CFAP77, ACVR1, CHD1L, CDCA7, BLOC1S5, DEPP1, COPS8, BUB1, B3GALNT1, ATL3, AKAP10, CAPRIN2, CCDC184, AXL,
METTL26, COL6A3, AGPAT1, C9orf85, CIMIP6, ARPC4, C4orf33, CNTD1, CLK2, BTBD19, CSTF3, CNDP2, CDKN2C, CTTNBP2NL, BRIX1, ODAD3, ARRDC1-AS1, AJUBA, CHST10, BDKRB1, ACYP1, AJM1, BCL2L2, CITED2, CDK13,
ASPM, HAPSTR1, BCAP29, CHAC2, CTSA, CHMP4C, CLDND1, AQP9, CFLAR, CBLB, ADAM7, C1QBP, CLUH, CLOCK, ABO, CCDC3, BAZ1A, CCL23, COMMD8, BLOC1S3, C12orf60, CUL4A, ALG3, BTG4, CTNNB1,
CREM, BMF, ACAT1, COPE, C3orf52, ODAPH, APC, AAAS, ANGPTL5, ARHGAP18, COX6A1, ATP6V1A, C5orf34, BRF2, C8orf74, LINC02903, ASS1, APOBEC3C, BATF2, C4BPA, ASH2L, ASB9, B9D1, ADAMTS6, CHD7,
AFAP1L1, CCDC82, CECR2, AOC2, PEX39, CEP192, AWAT2, ANO6, CTDSPL, CNOT11, AP1AR, BOP1, CD300E, AQP7, ATP5F1E, ATG12, PCARE, ADGRL2, AR, CYB5R5, ARHGEF10, C1GALT1C1, C5orf15, ADPGK, ARK2N,
ACTR3B, CDK9, CPSF3, CFAP68, FMC1, BAZ2B, EOLA2, KYAT1, CD274, CNGB3, CAPSL, BARX2, A2M, C5orf46, AP3S1, RPP38-DT, BRAF, ATP13A1, SPACA9, VPS50, CHST14, CEP19, ATXN7, CHEK1, ADAMTS17,
COX20, CFAP263, CNOT10, CHTOP, CFAP276, CCDC38, CLDN25, CPA5, AGGF1, ABCA6, COQ10B, ANAPC7, ASNSD1, CTU2, CHML, CSN1S2AP, ADPRS, COG5, CALM3, ANAPC13, CCT6B, ZFTRAF1, SNHG28, CAV3, BLZF1,
ASB5, BRCA2, CLCC1, CSF1R, ABCB8, CENPS-CORT, COA4, ADCY4, CANT1, ARHGAP11A, CDC20, ARMC8, C1GALT1, ALKBH2, ACIN1, CDS2, MCUB, C5, CASC2, CFAP43, CNNM2, CHAF1B, C3, ANKUB1, CPVL,
CISD1, CWC27, CIITA, APBA1, CENPP, CMTM2, ATP5IF1, CEP55, CLDN8, ARHGEF39, ALG5, CABLES1, AKAIN1, COG3, CDCA7L, API5, BUD31, AOPEP, CEP164, CABLES2, ADAM20P1, CCDC138, CHMP5, ASAP2, CIDECP1,
AKR1B1, ACAA1, ARMH1, ADGRL4, CDK5RAP1, COX11, ALDH3B1, C1orf216, CASP9, C6orf132, CAB39, CCDC121, B3GALT2, CLU, ARMCX5-GPRASP2, CCDC39, BBS9, CENPM, BPI, ATP5PF, CCDC43, CSNK1G3, CFAP221, BIRC3, ACER2,
CALR, ARID3A, COX6B2, STMP1, ATP5PO, HPF1, ANG, ARHGEF19, CDC23, APBB2, CRADD, ASXL2, CBX3P2, ADIPOQ, C1S, ARFGAP1, AMZ2P1, ASH1L, TIMM29, ANKRA2, CLEC4E, ANTXR2, AFAP1L2, CLYBL, ABCF2,
ATG9B, CKB, CCR8, CRYBA1, CRKL, MIA2, ADM2, CNKSR3, CHERP, EOLA1, CENATAC, CASP10, CRISP1, C6orf118, C21orf91, CPSF2, ANKMY2, ACSM3, ACOX3, CTDSPL2, ATP6V0A1, ABHD5, AKR1B10, C12orf43, ARHGDIA,
ANGEL1, ABHD10, ALG6, B3GLCT, ASCL3, ARPC2, CIAO1, CAMKMT, CTTNBP2, ATP8B1, COQ8A, CEBPD, CXADR, ABCB7, CCR1, ANTXRL, CCDC73, BPNT1, ACOX1, BTBD18, CSNK1A1, AK4, BRCA1, CHCHD4, BRS3,
ALG10, CDCA2, C11orf24, FSAF1, ATAD1, CLVS2, CD58, BTF3, CASP8AP2, BRD4, ALG11, CLDN24, AGFG1, BRPF3, BTBD1, BLCAP, CLP1, CLDND2, CIDEB, AARSD1, ACTN1, CATSPERB, BNC1, ARMH3, CEP126,
CHCHD5, C15orf62, C3orf18, C17orf100, ATP1A1, ANXA2P1, RUSF1, CCND1, CNTNAP1, PGCKA1, HROB, CXCL8, ATP5MC3, TEDC1, CCNT2, ATIC, BMAL2, CADPS2, AMY2B, CSF1, ADAMTS5, COX7A2L, ADIRF, B3GAT3, CALHM2,
CPQ, BRWD3, TRMO, CST3, BSG, BZW2, ATP5MGL, CWF19L1, SLIRP-OT1, COX16, CDNF, CHP1, ARHGAP21, CACNA1E, CMC2, ODAD1, CHURC1, CCDC81, ARMCX5, DRC12, CCDC107, CDKN1C, C9orf78, CPEB3, CREBZF,
CUL2, CNIH4, CSTB, CAMKK1, KPLCE, DCPH1, C16orf95, ACTA2, CCDC18, CUL1, CTU1, BRD7, STPG4, APPL1, CHRNA9, BLM, MAIP1, ADAM23, CP, ALKBH8, CHD9, LINC02817, CHRAC1, CNOT4, BASP1,
C2orf76, CMIP, BMS1P4, CYB5R1, CDKN1A, CENPC, CBLN3, CLPTM1, UTP4, CREBRF, CEP83, DNAI7, BMPR1B, BIN3, CHST12, ATF5, CSF2RB, CYB5R4, CCDC15, RHEX, AGPAT3, YWHAH-AS1, ACTR6, CDK20, LTAP1,
ATRIP, ATP1B2, ARL13B, CKAP5, CWF19L2, TSLIG2, ADSL, AK9, INAVA, CCDC117, ARID3B, BTG3, ADPRM, C20orf202, ARHGAP42, RNF32-DT, ADD2, ALS2, C5orf63, C1orf74, BTN2A1, COL16A1, TMEM266, CDC123, CREB3,
CALB2, CHPT1, CHCHD2, ATG101, CDV3, C11orf86, ABCB6, CDC20B, AHCYL2, CD2AP, ARHGAP5, CARHSP1, ATP8B3, CPNE8, C2CD2, ANO4, CAPN10, COL12A1, ASAH2, CFAP300, ALKBH6, CDKN2AIP, CES2, CD320, CNOT2,
CCNO, ACCSL, COA1, CCDC122, CWC25, CROT, ARL6IP6, CRYZ, ABLIM1, BMI1, CEMP1, ASNS, ABCB9, BAP1, CRIP2, ANGEL2, CSNK1E, CD55, B3GNT1, CNPY3, AHCTF1, BEND6, CMTM6, CPLANE1, CYFIP2,
BACE2, ANO10, CTIF, AUNIP, COQ5, ASCL2, CACNB3, ABCD4, ARRDC3, CTLA4, RMP64, BRD3, BUB1B, ANKRD30BL, ARL5B, BCL11A, ARHGAP31, CRK, COPS3, BTBD9, BBS4, BAG4, CYC1, CELSR3, COMMD6,
AMIGO2, GRK3, ATAD5, ASB1, ACCS, ANKS3, AMPD1, CDK7, BBS5, AQR, ATG10, AP1M1, C10orf88, ATP1B3, B3GALT4, AEN, CCR10, CAT, COMT, CKLF-CMTM1, CFAP44, BNIP3L, ADAMTSL3, WDCP, ABHD18,
CEP162, CILP, CTNNA1, BSDC1, CFAP298, C1QTNF2, ATPAF2, CES4A, BIN1, CDCA8, CCDC97, CARINH, CNBP, ANKRD53, CSRP3, ARHGAP11B, ATG4A, ATP6V1C2, CACUL1, BYSL, CARF, CLPSL1, CLINT1, C11orf71, CEP76,
ACTL6A, CHD1, ABCB10, ARPC1A, COMMD3, ANKRD42, CHI3L2, CXCL13, BCL7A, C1orf210, AURKA, CEBPZ, BORA, CAPN2, ADH4, CAPRIN1, CCAR2, CDK2, CLTCL1, CAPN8, ADAM9, RBIS, CCDC86, ARID2, C7orf25,
ARIH2, ALKBH3, CD69, ABCC3, ARNT, INTS15, ATXN7L3, ANO8, CLEC12B, CMSS1, BBS12, CNN3, CHIA, CITED4, ATXN7L1, LINC02693, ATP5F1C, ARHGAP9, CYB561A3, BRINP2, CMTM4, COX14, DIPK2A, ADTRP, CRELD1,
CRYL1, CLIC4, AFTPH, ADARB2, AKR1C2, CLRN3, CEP89, ABHD17B, CPXM1, CTSH, CLEC16A, C2orf69, SHLD1, RAB5IF, CTNNBL1, ACTG1, ADAMTS15, CCDC77, ANKH, CASP2, ARPC4-TTLL3, CT62, CCDC14, ACVR2A, CDCA3,
BDH1, ATAD3A, CNTN1, CEBPA, CSGALNACT1, ARHGEF16, COQ8B, CDC42BPG, C16orf46, BHLHE40, CELA3B, CHI3L1, BOD1, AASS, CEP95, APOBEC3B, APEX2, ADIPOR1, ACADVL, ALCAM, CCP110, ANP32E, ACP6, ALDH1B1, CNN2,
ACYP2, ARPP19, AKR1C6P, CEP120, C8orf76, ABHD3, ATG16L2, CDH2, ABRA, CDK2AP2, C6orf89, ARMC6, ARPC5, CNOT8, CCDC9B, APEH, CADM4, CDCP2, ADA2, BAG2, ACTRT1, ANKHD1, CASP7, BAHCC1, YJU2,
ACP3, C1orf35, CCDC102B, ATG3, ACTR10, CEP350, ANXA3, AIF1L, CCDC6, BCAS2, APOL6, APBA2, ADAMTS3, AP3M1, CFL1P1, ADAT1, CSNK1G1, CD70, CKS2, ADRA1A, CPT2, DMAC2L, ANKRD11, ANKRD13A, ABCA2,
CAPN9, CTBS, CHRNA10, AHCY, ARHGAP19-SLIT1, ATOX1, CEP85L, AHSG, BHLHE41, BRD8, ARL1, BLNK, CAPN15, ADIPOR2, CSNK1G2, CFDP1, ABCA13, BTRC, CALR3, CCDC134, CLCN6, ATF7IP, BBIP1, CAST, COX19,
ABCE1, CDK19, AGBL3, CKAP4, CLLU1-AS1, ADM, CCNF, CLCN3, ATF4, C1orf162, CEP250, CRLF3, CNPPD1, ACOT1, ANKRD46, UQCC4, CCDC148, ATP5PD, ARL8A, ARHGEF37, ADAM21, CDK4, CFAP418, ADAM1A, NAXE,
CHRNB1, BCL2L11, AGPAT5, CCT6A, ACP2, C21orf58, BLVRA, BTF3L4, ANGPTL1, ARPC5L, ASCC3, ARL14, CARS1, ALPK1, CCDC163, CANX, ADRA2C, CDC37L1, COL1A1, ARMC10, CXCR2, CRIPT, CBLL1, AGRN, ACSL4,
ARF6, CAB39L, CSMD3, CCL2, AHI1, CPS1-IT1, C1orf174, CTSE, C11orf42, CLN8, CDC45, CD83, CHPF, ANXA10, CIB2, CRIM1, ACVR1C, C2CD5, ANKRD50, ASCC2, ASB7, ATXN7L3B, ANKHD1-EIF4EBP3, ABCC2, BCL3,
CCDC71L, COG2, CLCA4, CRNDE, AHCYL1, CAPZA1, CLEC9A, CFAP57, ARAP2, AP3B2, ADK, ABHD17C, MAPDA, ANKRD7, ANKRD22, C2CD4D, AGBL5, AFF4, CLASP1, BHMT2, ARHGAP27, RTL10, AMER1, BIK, ANKRD13C,
ARSB, COPS7A, CDC42BPA, AIFM1, ARHGAP24, CCDC83, CCL20, CRYGA, C10orf67, ANKLE1, BRWD1, ASGR1, CENPK, LINC01621, ADGRF4, CES5A, ATR, ACO2, C1RL, BFSP1, C11orf91, ACTBL2, BDH2, CIB1, ARIH2OS,
CCNB2, AP3D1, CPLX2, CD46, AFMID, AK3, C1orf116, ATP1A2, ANKRD13D, BAD, CLLU1, CCDC159, COG8, CPD, ARID4A, CCNP, CDKL1, ADAMTSL2, C21orf91-OT1, CPEB4, ASB15, ATP6V0A2, CELF4, AQP5, BABAM2,
ARL6IP5, AACS, BSCL2, ARL14EP, COX8A, AURKAIP1, ABI1, ASF1B, CTXN1, CEBPG, CTSB, ANKS1A, NOPCHAP1, ATP5MF-PTCD1, CYB5A, BTBD8, PRMT2IP, ANLN, CDK8, COPRS, CDKL3, ADA, CCT3, C1orf220, ACSF2,
ADI1, ANKRD17, CC2D2B, CAMLG, IL40, ERG28, CAGE1, COX4I1, LINC02902, ACMSD, CDT1, ADORA1, CELF1, TMEM250, DNAAF8, XTBD1, ARHGEF3, AFAP1, CPSF7, ARHGAP10, ADAR, CLK4, CAPN1, RADX, CRYAB,
CWC22, AXDND1, CCNJ, ANKEF1, C3orf38, ABCC5, CMBL, CD2BP2, BTAF1, COPB2, CDC37, AKAP1, ACSS2, CNST, CTSF, ASPH, CH25H, B3GNT5, CMAHP, ANAPC1, AFM, CPA4, AGO4, ALDH18A1, ATP5MC1,
CDK17, CCM2, CENPN, CAV2, BEST3, CYBRD1, AP3B1, BBS7, ANKRD20A5P, ADGRG3, ANK2, COL3A1, ATP6V0E1, CBX6, C2orf42, B4GALT7, BRCC3, ABRACL, BANF1, ATG16L1, CDC7, AGTRAP, BMP2K, ADGRB2, CHD6,
CNIH1, CSRNP1, COPA, C9orf43, CARD16, CHD2, ABCA4, BAMBI, AKR7A2, CARS2, ADGRG1, ANKRD49, C12orf57, RLIG1, CRLS1, CAMSAP1, APOL1, CRIPAK, C1D, CNNM4, ALG14, ARMC9, UQCC6, CENPL, APBB3,
C2orf15, B3GNT6, CCNG2, APOM, BRK1, ANKRD26P3, AP4B1, BEX4, ACTR8, BLOC1S5-TXNDC5, CCDC47, ADGRE5, CACNG3, BMP10, CDC42EP1, CYB5D1, C15orf32, COX5B, ALG8, AMMECR1, ALDH4A1, CLEC3B, ACTB, CLASRP, COL9A1,
B4GALT1, CCL28, ADAMDEC1, BTN3A1, COL8A1, AK8, CDK1, CLCF1, ANAPC4, C11orf65, AVPR1A, AGXT2, APMAP, MIX23, CAMK2D, C1QTNF1, ART5, ABCC4, CRH, ATP6V0D1, CPB1, CSRP1, AZI2, C6orf62, ARL2BP,
AGAP11, ANAPC15, BCAS1, CLEC4A, ARHGEF17, BMPR1A, AIG1, CPAP, FAAP24, CCDC63, CLDN22, ARRDC4, AHNAK2, CKAP2, APPL2, ACAP3, SELENOH, AGTPBP1, ATP5PB, ADAM5, CSRNP2, ANGPTL4, CFAP45, CRAMP1, AIM2,
C19orf12, COX7C, ANO2, CFI, CHIC2, CBFB, ATP9A, ABCA7, CLEC14A, CCT8, CCDC85A, CBY3, CHCHD3, BNIP1, ARHGAP29, ADAM17, CCNA2, APC2, ACSBG1, ATP2C2, CNPY4, CAMTA1, CUEDC2, ALOX12P2, CAND1,
CHORDC1, CERS2, ANKRD36B, CXCL16, ALAS1, CRYBG1, ARFRP1, ATP6AP1, BTBD3, COL1A2, C8orf44, CSTF1, ALDOA, ADCK5, YJU2B, C20orf141, CCDC25, CCNE1, APIP, CBR3, APBA3, ADAMTS9, COQ4, CSAD, CDC25C,
ADGRF1, AMIGO1, ATP5MF, BBC3, ADGRF3, C17orf75, C11orf52, CD101, SPMIP3, BTG1, C19orf44, HIKESHI, CARD6, AVL9, ANXA11, BFAR, ARHGAP22, ATP10D, ATP11B, AGL, CCDC57, GRK2, AIRIM, PZP2P, C2orf78,
ANKRD27, CIMIP2C, ATP5ME, ANKS6, NCBP3, CCN2, CFAP47, ARFIP1, CALCOCO2, AKAP9, CCNI, CLGN, CEP170B, C22orf46P, ATL2, COA6, ADAT2, ARHGAP23, ARL2, CDC40, ALDH1L1, ASPSCR1, CHDH, ARSK, CEP63,
ATL1, CFAP97, C1orf226, CXCL5, CLMB, CDC26, AP2S1, ATP5MC2, CCT2, CARD18, BTBD7, CLN3, ATP2A2
